chronic gonococcal salpingitis
Homo sapiens, Harmonizome dataset DISEASES Text-mining Gene-Disease Association Evidence Scores

Set type: disease
Association: gene-disease associations from automated text-mining of biomedical literature
Measurement: association by text-mining

Genes (10):
HRK, BLK, BAK1, CLEC2A, CTSA, TNFRSF1A, ANXA2, TNFRSF1B, TNF, BAX
